Organism: Bos taurus
Source: Gene Ontology annotations
Aspect: biological process
Evidence codes: IEA electronic annotation

Genes annotated directly: involved in, IEA (4):
- ORM1 (orosomucoid 1)
- SOD3 (superoxide dismutase 3)
- SCN11A (sodium voltage-gated channel alpha subunit 11)
- VNN1 (vanin 1)

Further genes annotated to more specific terms (25):
- LBP (lipopolysaccharide binding protein)
- SAA2 (serum amyloid A2)
- MPTX1 (mucosal pentraxin 1)
- FCGR1A (Fc gamma receptor Ia)
- F12 (coagulation factor XII)
- F3 (coagulation factor III, tissue factor)
- APCS (amyloid P component, serum)
- FCGR3A (Fc fragment of IgG, low affinity IIIa, receptor (CD16a))
- ITIH1 (inter-alpha-trypsin inhibitor heavy chain 1)
- CD6 (CD6 molecule)
- IL1B (interleukin 1 beta)
- FCGR2B (Fc gamma receptor IIb)
- ITIH4 (inter-alpha-trypsin inhibitor heavy chain 4)
- CTNNBIP1 (catenin beta interacting protein 1)
- SIGIRR (single Ig and TIR domain containing)
- ITIH3 (inter-alpha-trypsin inhibitor heavy chain 3)
- SAA3 (serum amyloid A 3)
- ITIH5 (inter-alpha-trypsin inhibitor heavy chain 5)
- IL1A (interleukin 1 alpha)
- LOC104968478 (serum amyloid A protein)
- ITIH2 (inter-alpha-trypsin inhibitor heavy chain 2)
- LOC514978 (lipopolysaccharide-binding protein)
- AHSG (alpha 2-HS glycoprotein)
- FCGR2A (Fc fragment of IgG receptor IIa)
- NPFF (neuropeptide FF-amide peptide precursor)

GO term: acute inflammatory response
Inflammation which comprises a rapid, short-lived, relatively uniform response to acute injury or antigenic challenge and is characterized by accumulations of fluid, plasma proteins, and granulocytic leukocytes. An acute inflammatory response occurs within a matter of minutes or hours, and either resolves within a few days or becomes a chronic inflammatory response.
Identifier: GO:0002526
Parent terms: is a inflammatory response
Child terms with annotated genes: kinin cascade (1); acute inflammatory response to antigenic stimulus (7); regulation of vascular permeability involved in acute inflammatory response (1); activation of plasma proteins involved in acute inflammatory response (1); acute-phase response (16)
